abnormal retina nerve fiber layer morphology
Mus musculus, Mouse Genome Informatics, Mammalian Phenotype annotations of single-gene genotypes

any structural anomaly of the layer of the retina formed by expansion of the fibers of the optic nerve

Identifier: MP:0006303
Synonyms: abnormal retina nerve fibre layer morphology; abnormal retinal nerve fiber layer morphology; abnormal retinal nerve fibre layer morphology; abnormal stratum opticum morphology
Parent terms: is a abnormal retina neuronal layer morphology

Genes whose perturbation gives this phenotype (17):
- Aspa (aspartoacylase): Aspa<tm1Mata>/Aspa<tm1Mata> PMID:10894262
- Atoh7 (atonal bHLH transcription factor 7): Atoh7<tm1Gan>/Atoh7<tm2Gan> PMID:11156601; Atoh7<tm2Gan>/Atoh7<tm2Gan> PMID:11156601; Atoh7<tm1Gla>/Atoh7<tm1Gla> PMID:22609278
- Fasl (Fas ligand): Fasl<tm2.1Bksa>/Fasl<tm2.1Bksa> PMID:21479271
- Grn (granulin): Grn<tm1.1Far>/Grn<tm1.1Far> PMID:25155018
- Gucy1a1 (guanylate cyclase 1, soluble, alpha 1): Gucy1a1<tm1.1Brou>/Gucy1a1<tm1.1Brou> PMID:23527308
- Itga6 (integrin alpha 6): Itga6<tm1Egl>/Itga6<tm1Egl> PMID:9742403
- Lrp5 (low density lipoprotein receptor-related protein 5): Lrp5<tm1Dgen>/Lrp5<tm1Dgen>
- Nr1h2 (nuclear receptor subfamily 1, group H, member 2): Nr1h2<tm1.1Gstr>/Nr1h2<tm1.1Gstr> PMID:31371497
- Nr2e1 (nuclear receptor subfamily 2, group E, member 1): Nr2e1<frc>/Nr2e1<frc> PMID:11997145
- Opa1 (OPA1, mitochondrial dynamin like GTPase): Opa1<M1Bewi>/Opa1<+> PMID:17314202
- Opa3 (optic atrophy 3): Opa3<m1Votr>/Opa3<m1Votr> PMID:18222992
- Pax2 (paired box 2): Pax2<1Neu>/Pax2<+> PMID:8943028
- Pde6b (phosphodiesterase 6B, cGMP, rod receptor, beta polypeptide): Pde6b<rd1>/Pde6b<rd1> PMID:33539865
- Pou4f2 (POU domain, class 4, transcription factor 2): Pou4f2<tm3Whk>/Pou4f2<tm3Whk> PMID:11807038
- Sh3pxd2b (SH3 and PX domains 2B): Sh3pxd2b<nee>/Sh3pxd2b<nee> PMID:21282566
- Sod1 (superoxide dismutase 1, soluble): Sod1<tm1Leb>/Sod1<tm1Leb> PMID:21421868
- Tspan12 (tetraspanin 12): Tspan12<tm1Wye>/Tspan12<tm1Wye> PMID:19837033
